# Elliptocytosis 4

Organism: Homo sapiens
Source: DisGeNET, all sources
Class: Disease or Syndrome

Score 0.3 or more (1):
SLC4A1

Score below 0.1, mostly text-mined (5):
GLB1 S100A9 SPP1 TLR4 ASPG

UMLS: C1862324
